regulation of protein autoubiquitination
Homo sapiens, miEAA, miRPathDB GO Biological process mature

microRNAs (1):
- hsa-miR-21-5p
